Gastric Cardia Adenocarcinoma
Homo sapiens, DisGeNET, all sources

UMLS: C1333762
Class: Neoplastic Process

Score below 0.1, mostly text-mined (65):
- TP53 (tumor protein p53)
- PLCE1 (phospholipase C epsilon 1)
- MTHFR (methylenetetrahydrofolate reductase)
- PEBP1 (phosphatidylethanolamine binding protein 1)
- RASSF1 (Ras association domain family member 1)
- SEMA3B-AS1 (SEMA3B antisense RNA 1)
- APC (APC regulator of Wnt signaling pathway)
- BAGE (B melanoma antigen)
- BMX (BMX non-receptor tyrosine kinase)
- CACNA1S (calcium voltage-gated channel subunit alpha1 S)
- CAV1 (caveolin 1)
- GADD45A (growth arrest and DNA damage inducible alpha)
- ERCC5 (ERCC excision repair 5, endonuclease)
- HLA-DOA (major histocompatibility complex, class II, DO alpha)
- CCN1 (cellular communication network factor 1)
- CXCL8 (C-X-C motif chemokine ligand 8)
- CXCR1 (C-X-C motif chemokine receptor 1)
- CXCR2 (C-X-C motif chemokine receptor 2)
- IL17A (interleukin 17A)
- SMAD4 (SMAD family member 4)
- MDM2 (MDM2 proto-oncogene)
- MET (MET proto-oncogene, receptor tyrosine kinase)
- MMP2 (matrix metallopeptidase 2)
- MT-CO2 (mitochondrially encoded cytochrome c oxidase II)
- MTX1 (metaxin 1)
- MUC2 (mucin 2, oligomeric mucus/gel-forming)
- NEDD4 (NEDD4 E3 ubiquitin protein ligase)
- OGG1 (8-oxoguanine DNA glycosylase)
- PCNA (proliferating cell nuclear antigen)
- PLCL1 (phospholipase C like 1 (inactive))
- PTGS2 (prostaglandin-endoperoxide synthase 2)
- RELA (RELA proto-oncogene, NF-kB subunit)
- SHMT1 (serine hydroxymethyltransferase 1)
- SI (sucrase-isomaltase)
- HLTF (helicase like transcription factor)
- SYT1 (synaptotagmin 1)
- TGFB1 (transforming growth factor beta 1)
- TP53BP1 (tumor protein p53 binding protein 1)
- TP73 (tumor protein p73)
- TYMS (thymidylate synthetase)
- XRCC1 (X-ray repair cross complementing 1)
- XRCC2 (X-ray repair cross complementing 2)
- XRCC3 (X-ray repair cross complementing 3)
- SEMA3B (semaphorin 3B)
- JRK (Jrk helix-turn-helix protein)
- TNFRSF11A (TNF receptor superfamily member 11a)
- RASSF2 (Ras association domain family member 2)
- AKR1A1 (aldo-keto reductase family 1 member A1)
- GADD45G (growth arrest and DNA damage inducible gamma)
- ANXA10 (annexin A10)
- WWTR1 (WW domain containing transcription regulator 1)
- WWOX (WW domain containing oxidoreductase)
- MEG3 (maternally expressed 3)
- GORASP1 (golgi reassembly stacking protein 1)
- WNK1 (WNK lysine deficient protein kinase 1)
- ARHGAP24 (Rho GTPase activating protein 24)
- RASSF5 (Ras association domain family member 5)
- RASSF6 (Ras association domain family member 6)
- MIR141 (microRNA 141)
- MIR203A (microRNA 203a)
- MIR770 (microRNA 770)
- HOTAIR (HOX transcript antisense RNA)
- EPIST (esophagus epithelial intergenic associated transcript)
- MIR6872 (microRNA 6872)
- MTCO2P12 (MT-CO2 pseudogene 12)
